Organism: Homo sapiens
Source: Gene Ontology annotations
Aspect: biological process
Evidence codes: IBA biological aspect of ancestor; IDA direct assay; IEA electronic annotation; ISS sequence or structural similarity

Genes annotated directly (5):
- ELMOD2 (ELMO domain containing 2): involved in, IDA PMID:17452337; IBA
- HERC5 (HECT and RLD domain containing E3 ubiquitin protein ligase 5): involved in, IDA PMID:20308324; IDA PMID:40184173
- TRAF3 (TNF receptor associated factor 3): involved in, IEA; ISS
- HERC6 (HECT and RLD domain containing E3 ubiquitin protein ligase family member 6): involved in, IEA
- ZMPSTE24 (zinc metallopeptidase STE24): acts upstream of or within, IDA PMID:28246125 | involved in, IEA

Further genes annotated to more specific terms (54):
- AIM2 (absent in melanoma 2)
- APOBEC3F (apolipoprotein B mRNA editing enzyme catalytic subunit 3F)
- APOBEC3G (apolipoprotein B mRNA editing enzyme catalytic subunit 3G)
- ATG12 (autophagy related 12)
- ATG5 (autophagy related 5)
- C1QBP (complement C1q binding protein)
- CGAS (cyclic GMP-AMP synthase)
- DHX9 (DExH-box helicase 9)
- DTX3L (deltex E3 ubiquitin ligase 3L)
- EIF2AK4 (eukaryotic translation initiation factor 2 alpha kinase 4)
- ERCC6 (ERCC excision repair 6, chromatin remodeling factor)
- FOXP3 (forkhead box P3)
- HSP90AA1 (heat shock protein 90 alpha family class A member 1)
- IFNLR1 (interferon lambda receptor 1)
- IFT54 (intraflagellar transport 54)
- IL12B (interleukin 12B)
- IL12RB1 (interleukin 12 receptor subunit beta 1)
- IL1B (interleukin 1 beta)
- IL23A (interleukin 23 subunit alpha)
- IL23R (interleukin 23 receptor)
- ILRUN (inflammation and lipid regulator with UBA-like and NBR1-like domains)
- IRGM (immunity related GTPase M)
- ITCH (itchy E3 ubiquitin protein ligase)
- LILRB1 (leukocyte immunoglobulin like receptor B1)
- MAVS (mitochondrial antiviral signaling protein)
- MICB (MHC class I polypeptide-related sequence B)
- MIR26B (microRNA 26b)
- MMP12 (matrix metallopeptidase 12)
- MUL1 (mitochondrial E3 ubiquitin protein ligase 1)
- NT5C2 (5'-nucleotidase, cytosolic II)
- PARP9 (poly(ADP-ribose) polymerase family member 9)
- PCBP2 (poly(rC) binding protein 2)
- PML (PML nuclear body scaffold)
- PPM1B (protein phosphatase, Mg2+/Mn2+ dependent 1B)
- PQBP1 (polyglutamine binding protein 1)
- PYCARD (PYD and CARD domain containing)
- RIGI (RNA sensor RIG-I)
- RNF216 (ring finger protein 216)
- RNF26 (ring finger protein 26)
- SELENOK (selenoprotein K)
- SIN3A (SIN3 transcription regulator family member A)
- STAT1 (signal transducer and activator of transcription 1)
- STING1 (stimulator of interferon response cGAMP interactor 1)
- TARBP2 (TARBP2 subunit of RISC loading complex)
- TNFAIP3 (TNF alpha induced protein 3)
- TOMM70 (translocase of outer mitochondrial membrane 70)
- TRAF3IP2 (TRAF3 interacting protein 2)
- TRIM22 (tripartite motif containing 22)
- TRIM44 (TRIM family member 44)
- TRIM6 (tripartite motif containing 6)
- USP17L2 (ubiquitin specific peptidase 17 like family member 2)
- ZC3H12A (zinc finger CCCH-type containing 12A)
- ZDHHC1 (zDHHC palmitoyltransferase 1)
- ZDHHC11 (zDHHC palmitoyltransferase 11)

GO term: regulation of defense response to virus
Any process that modulates the frequency, rate or extent of the antiviral response of a cell or organism.
Identifier: GO:0050688
Synonyms: regulation of antiviral response
Parent terms: is a regulation of response to biotic stimulus; is a regulation of defense response; is a regulation of response to external stimulus
Regulates: regulates defense response to virus
Child terms with annotated genes: negative regulation of defense response to virus (16); regulation of defense response to virus by host (42)
